PMC11279976__F2
Homo sapiens, Harmonizome dataset PFOCR Pathway Figure Associations 2024

Common metabolic pathways of NAD+ and NMN (Pathway Figure Optical Character Recognition, )

Study: PMC11279976
Link: https://pfocr.wikipathways.org/figures/PMC11279976__F2.html
Set type: pathway
Association: protein-pathway associations extracted from figures in published literature
Measurement: association by literature curation

Genes (10):
ACMSD, CD38, NAMPT, NAPRT, NMNAT1, NMNAT2, NMNAT3, NNMT, NRK, QPRT
